Organism: Homo sapiens
Source: MSigDB 2026.2.Hs, GO biological process

Members (34):
- ADAM17 (ADAM metallopeptidase domain 17)
- ADRA2A (adrenoceptor alpha 2A)
- AFAP1L2 (actin filament associated protein 1 like 2)
- AGR2 (anterior gradient 2, protein disulphide isomerase family member)
- AGT (angiotensinogen)
- ANTXR1 (ANTXR cell adhesion molecule 1)
- CBL (Cbl proto-oncogene)
- CCDC88A (coiled-coil and HOOK domain protein 88A)
- CNOT9 (CCR4-NOT transcription complex subunit 9)
- DGKD (diacylglycerol kinase delta)
- FASLG (Fas ligand)
- FBXW7 (F-box and WD repeat domain containing 7)
- GPER1 (G protein-coupled estrogen receptor 1)
- HAP1 (huntingtin associated protein 1)
- HIP1 (huntingtin interacting protein 1)
- HIP1R (huntingtin interacting protein 1 related)
- MIR29A (microRNA 29a)
- MMP9 (matrix metallopeptidase 9)
- NEU3 (neuraminidase 3)
- NUP62 (nucleoporin 62)
- PDE6G (phosphodiesterase 6G)
- PDE6H (phosphodiesterase 6H)
- PLAU (plasminogen activator, urokinase)
- PLAUR (plasminogen activator, urokinase receptor)
- PTK6 (protein tyrosine kinase 6)
- RALA (RAS like proto-oncogene A)
- RALB (RAS like proto-oncogene B)
- RBPJ (recombination signal binding protein for immunoglobulin kappa J region)
- RTN4 (reticulon 4)
- SACK1B (scaffolding CK1 anchoring protein B)
- SHKBP1 (SH3KBP1 binding protein 1)
- SOS1 (SOS Ras/Rac guanine nucleotide exchange factor 1)
- SPRY2 (sprouty RTK signaling antagonist 2)
- TGFB1 (transforming growth factor beta 1)

Set: GOBP_POSITIVE_REGULATION_OF_ERBB_SIGNALING_PATHWAY
positive regulation of ERBB signaling pathway
Exact source: GO:1901186
